Gene list: Gingival fibromatosis 4
Species: Homo sapiens
Database: Enrichr library Rare Diseases GeneRIF ARCHS4 Predictions
Set type: genes associated with a disease
Resource: https://www.ncbi.nlm.nih.gov/gene/about-generif

Genes (200):
ACTN1, ACTR2, ADAM8, ADCY7, ADGRE5, AHNAK, AKNA, AMPD3, ANXA11, AOAH, AP5B1, APOBR, ARAP1, ARHGAP30, ARHGAP31, ARHGAP45, ARHGEF1, ARHGEF11, ARHGEF2, ARRB2, ATXN7L3, BACH1, BCL3, C5AR1, CCR1,
CCR5, CD4, CD68, CEBPB, CHMP4B, CHPF2, CHST11, CHST15, CSF1R, CTDSP1, CTSS, CTSZ, CYTH1, CYTH4, DENND5A, DNM2, EFHD2, EHBP1L1, EHD1, ELF4, ELL, EMILIN2, EML3, FBRS, FCGRT,
FGR, FLNA, FMNL1, FOSL2, FURIN, GAK, GMIP, GNAI2, GNS, GPSM3, GRK2, GRN, HCK, HIVEP2, HLA-A, HLA-B, IFNGR2, IGF2R, IL10RA, IL13RA1, IL17RA, IL4R, IQSEC1, ISY1-RAB43, ITGAM,
ITGAX, KDM2A, KDM6B, KHNYN, KLF13, LAMP1, LAPTM5, LASP1, LCP2, LILRB2, LILRB3, LITAF, LRP1, LRP10, LYN, MAN2B1, MAP3K3, MAPKAPK2, MCL1, MEF2D, METRNL, MGAT1, MINK1, MMP14, MSN,
MVP, MYH9, MYO1F, MYO9B, N4BP1, NADK, NBEAL2, NCF2, NFKB2, NINJ1, NLRC5, NOD2, NOTCH2, NUCB1, OGFR, OGFRL1, OSCAR, PACS1, PBX2, PCNX1, PFKFB3, PHC2, PICALM, PIK3R5, PILRA,
PLAUR, PLCB2, PLEKHM2, PLEKHO1, PLEKHO2, PNPLA6, PPM1M, PPP1R18, PPP1R9B, PRKCD, PSAP, PTPN1, PTPRJ, PXN, RAB35, RAPGEF1, RASA3, RELB, RIN3, RIPK1, RNF19B, SBNO2, SECTM1, SEPTIN9, SH2B3,
SH3BP1, SH3BP5L, SIGLEC9, SIRPA, SKI, SLC15A3, SLC6A6, SMAP2, SMCR8, SNX18, SNX9, SPI1, STAT6, STK40, STX11, SUN2, TBC1D2B, TCIRG1, TEP1, TFE3, TGFBR2, TGOLN2, THEMIS2, TICAM1, TIMP2,
TLN1, TLR2, TLR4, TLR8, TMBIM1, TMEM127, TNFAIP2, TNFRSF1A, TNFRSF1B, TNIP1, TRAPPC10, TRAPPC14, TRIM25, USF2, VASP, VSIR, WAS, WDR1, WIPF1, XPO6, ZC3H12A, ZDHHC5, ZDHHC7, ZNF710, ZYX
